Organism: Aspergillus nidulans FGSC A4
Source: Gene Ontology annotations
Aspect: molecular function
Evidence codes: IEA electronic annotation

Genes annotated directly: enables, IEA (11):
- AN10778
- ANIA_00381 (chaperonin-containing T-complex subunit CCT2)
- ANIA_01851 (chaperonin-containing T-complex subunit CCT8)
- ANIA_01904 (chaperonin-containing T-complex subunit CCT5)
- ANIA_02149 (chaperonin-containing T-complex alpha subunit TCP1)
- ANIA_02918 (chaperonin-containing T-complex subunit CCT4)
- ANIA_03070 (chaperonin-containing T-complex subunit CCT6)
- ANIA_03134 (chaperonin-containing T-complex subunit CCT3)
- ANIA_05713 (chaperonin-containing T-complex subunit CCT7)
- hsp60 (chaperone ATPase hsp60)
- hsp90 (chaperone Hsp90)

GO term: ATP-dependent protein folding chaperone
Binding to a protein or a protein-containing complex to assist the protein folding process, driven by ATP hydrolysis.
Identifier: GO:0140662
Parent terms: is a protein folding chaperone; is a ATP-dependent activity
